Organism: Homo sapiens
Source: Harmonizome dataset JASPAR Predicted Human Transcription Factor Targets 2025
Set type: transcription factor
Association: target gene-transcription factor associations predicted using known transcription factor binding site motifs
Measurement: association by computational motif search

Genes (2500):
TMEM225B, H4C15, SLC39A13-AS1, H3C7, ADH7, DDX3Y, OR2L5, OR4M2B, PNKD, PMCH, CYLC1, TRIM26, BUB1B-PAK6, DSPP, H2BC4, MOG, SLC25A46, PMEL, OR2L3, CPA4, A1CF, DYNAP, ALG13, LRRN3, BPNT1,
CD84, HTR3B, CCDC172, LINC02762, CXCL10, FBN2, AREG, HTR1E, TVP23C-CDRT4, KRTAP15-1, PLN, H2AC11, SLCO1B1, OR4C13, DAOA, OR4P4, SPINK1, LIPK, GRIK5, RNF10, AKAP17A, NPVF, TRIM49D2, ASIC5, OR8J2,
TRIM6-TRIM34, OR6C74, ABCG1, ANKRD30B, IL20RB, GPR82, P2RY12, GPR171, CEBPZOS, SLC18A1, UGT2A2, OR8A1, CCDC196, MMP10, UBE2E3, SLC19A1, LRRTM3, BANF2, NELL2, ATL1, PKD1L3, AOX1, OR12D2, IL36RN, OR5H6,
GRID2, ZNF664, CD83, CA5B, CNDP2, TMSB4X, TNFSF13B, DEFB112, NPRL3, COPS2, PLPP6, NAB1, TMPRSS11F, RD3L, CLEC4D, TAF13, GASK1B, SLC7A8, FGB, OR1Q1, AGMO, OR2B8, OR2T33, OR5AN1, GNG2,
OR8H3, CFH, COBLL1, PSMA7, KCTD18, COL28A1, SLC2A14, HSD3B2, CHURC1-FNTB, TASL, INCENP, LSMEM1, ASB14, SIDT1, AGR3, KLRC3, RPE65, THBS2, LCE1B, EFCAB8, INSYN2B, CARD8, GJA10, OR4K2, OPN3,
NEUROD6, FOLR2, DEFB131B, OR4M1, CSNK1G3, GMNC, TLR8, MMAA, LRRC70, KRTAP22-1, SLC10A5, TBC1D19, OR10G7, TMPRSS11E, OR10C1, CCDC182, AMPD1, AMY2B, OR51B6, LMO7, OR4Q3, ZNF608, GPR52, TRPA1, SRSF8,
P2RY14, OR2W1, OR52R1, MYOM1, OR6C65, MS4A12, LPL, CDY2B, DEFB131A, C8A, NOD2, SSU72L6, DRC8, DEFB110, SLC38A1, ZIM3, RGS21, SLC25A15, KLHL41, TBC1D12, RNLS, PCDHGA12, SFXN1, OR5M10, PCNA,
REG1A, UGT2A3, KLRF1, PRKG1, NTNG2, DNAJC12, CUTC, PCDHGB5, PI16, BPY2C, TRRAP, CORO7-PAM16, OR10J5, CRYGS, OR10AD1, DAB2, ZC2HC1B, C1D, PSMF1, CADPS2, LDLRAD3, PDS5B, ZBED1, DHRSX, SERPINA6,
RNF212B, DEFB109B, HIVEP2, CRNN, ABCB1, CAVIN4, GPR87, MMP7, OR5I1, C1QTNF9, OR2B6, ACSS3, KRT12, ZNF577, TOX4, C4BPA, EPHA3, ANXA10, AASDHPPT, FAAH2, MSMB, PRR23D2, KCTD3, SSBP1, OR6C76,
CCR2, ODF1, OR4A47, GLYATL1B, ZPLD1, TMEM242, CDH18, MED23, EIF5, GJA9, ADAMDEC1, METTL5, CALHM6, PXDNL, OR4N4C, SERPINA9, ABCA10, SBDS, SACS, SIAE, GTF2I, CCDC54, TTC8, S100G, SERPINE3,
SBK3, DSG4, EPGN, MGAT4A, SELENOP, OR9A2, OR51F1, KRTAP19-6, GALNT1, DLC1, OR12D1, F13B, POSTN, OGN, SPMIP7, CDH19, SLC2A11, DSCAM, ATG10, FYB1, OR51A4, FAM110B, OR8K3, NUDT4B, ANGPTL3,
PRPF38B, FAM153A, TMPRSS11B, YAP1, OR2T10, OR8J1, SMR3B, CA3, PTMS, ACMSD, LRIT3, RAB33B, ZNF451, SNX24, CTSV, KLHL5, BMX, OR51A7, SHROOM3, EVI5, ARTN, LONP2, FUT8, SGCA, SLC10A2,
MOBP, OR51F2, PSMD1, TAS2R9, NTS, ZNF135, MAGEB4, LEMD3, IMPG2, MAT1A, OR10A6, ANKRD45, PPP2R3A, FAM24A, FSTL5, SLC9C2, OR6C75, GCM1, FRMD7, ECM2, FBXW10, AKR1E2, ENTHD1, CRIPTO3, PCDHA11,
RASSF9, EBLN1, ANKFN1, MAGEB1, RAB9B, COPS5, ABCA9, RFXAP, OR5B3, CLCN3, CFI, KCNJ13, AADACL2, NDUFS4, CDY1B, ANGPT1, KRTAP20-3, RGL4, OR5M11, RERGL, FBXO27, KLKB1, ANKRD37, LMO3, OR2L2,
OR5T3, EEF2K, MARCHF7, ARMCX5-GPRASP2, PCDHA8, CD1C, SNRNP40, TMEM139, METAP1, CDC42SE2, SCLT1, KLRC4-KLRK1, DEFB107B, BASP1, CLCA4, DEFB114, PHF20L1, CPAMD8, SACM1L, SSR3, FFAR2, SLC26A3, TRIM64B, CLDN10, LPAR6,
CPA2, CCDC192, OR8G1, CTAGE8, FIBIN, ZFAND2B, COL14A1, MDFIC, TAS1R2, TEX47, OR2T5, MYOZ1, SEC23B, XPR1, OR6C68, HVCN1, AKR1C1, RPN2, MUC19, HNRNPA1L2, HIF1AN, ADGRF4, SLC25A36, GAPT, PYROXD1,
GLRX5, GTF2H1, PCDHGB4, LIPF, OR2A42, SSB, PCDHA5, B3GALT2, XDH, HSF2, PHF14, FABP9, KRTAP21-3, C1QTNF2, ZFP69, OR5K2, STEAP2, SMIM10, OR52J3, SPATA9, DUSP12, OR8G3, TMT1A, OR4F17, NPIPB6,
CFHR5, PLSCR5, CD200R1L, CCR3, ZC3HC1, GEMIN2, SSU72L5, LIPI, SLC25A41, CCDC141, MC4R, RASGRP3, TEX13D, MNDA, ABCA8, FYCO1, PAGE4, FDCSP, NDNF, PTPN2, CDH10, ZNF502, KBTBD2, IRAK3, SUMF2,
HNRNPA1L3, NPRL2, HEPACAM2, GNRHR, CCL23, ALDH1A1, IFI16, FIP1L1, CDC42EP3, CP, PKD2L2, COMMD3-BMI1, KLRK1, CCDC198, GALNTL6, MGAT4C, FBXO9, LAMP5, LYZL1, NREP, STX12, WFDC11, TAS2R30, DEFB134, IL18RAP,
CRYGD, ZC2HC1A, CD200R1, TRAPPC3L, TBC1D3G, DUT-AS1, SLC35F4, RPS4X, PBOV1, AVEN, GSTO1, DERA, MFF, CMC4, MPZ, POTEF, GPR141, OR5K3, VIT, RSPH4A, GLRA3, C1GALT1C1L, OR2T8, ZPBP, JPT1,
OR52D1, DSG3, SLITRK6, SLC7A2, TXLNB, QRSL1, RTN4IP1, MMP12, UGT2B4, MAP4K5, ST13, LDB2, RXFP2, CSTA, SCG2, MSR1, REELD1, CNTN1, ANKRD61, N4BP1, PCDHGA9, ZNF771, STK31, PHEX, MALSU1,
GRIA4, PCDHA1, MYL1, PSMA6, CCDC160, SEMG1, IFITM1, RFC2, OR56A4, PLS1, NSG1, CNGB3, MEP1A, OR5W2, NUP107, GOLGA1, KHNYN, DHRS9, OR13C8, SLC38A3, IQCJ, OR2J2, GLYATL1, FPGT-TNNI3K, OR5D18,
TUBG2, IZUMO1R, DGAT2, TXNDC2, CCDC126, SERF1A, SERF1B, KNG1, RNF128, OR8I2, SLC9B2, GBA3, PRAC2, OR4N4, LRRC31, PCDHB11, FFAR3, DNTT, OR5B12, ENPP3, JCHAIN, ERC2, IFIT2, DORIP1, ZNF711,
DEFB113, OR4L1, HLA-A, OR1L1, SPIC, FANCM, RIMS1, MMP3, KCNJ1, GAPDHS, OR4K14, TM4SF18, OR4C6, TCAF1, DTX4, VCF2, CACNA1F, BUB1, USP30, AMBN, VCX, ACACA, TADA2A, RIOK1, ROPN1L,
NPIPB11, OR56A1, MTHFD1L, XRCC5, RBMXL2, EIF3F, RBL1, IDO2, KLRC2, FBXO34, MMRN1, CHMP4B, SLC17A8, OR8H2, EXTL3, RNF2, PTPN22, RPRD2, BTNL9, FAM170B, NOX1, RIPK2, HSD11B1, GIMAP2, FAM114A1,
SAMD9, OCLN, ARHGEF10, CLEC4A, ATP10B, ZKSCAN3, S100PBP, ETNK1, SLC2A3, ZNF22, HYAL4, ATP2C1, OR11H1, OR11H12, ROS1, SDCBP, PYDC5, FAR1, OR51A2, ICOS, OR2T3, TAAR2, CDC14A, TMPRSS11D, OR5M3,
CXCL6, ERICH2, CCN6, CENPVL1, OR13C3, CACNA1D, NR2F1, RXYLT1, MMP8, SENP5, UGT3A1, EXOSC8, OR51T1, HLA-G, EVI2B, TLR1, TLR6, OAZ3, ANKRD22, GPR34, HPCA, PCSK1, SUPT6H, KMO, KLHL4,
FBXO21, OR8U1, GP2, IL12RB2, GRXCR2, LRRC66, CLRN3, ARID5B, GOLPH3L, SRD5A3, GPRASP2, CTXN3, OR6K3, ELOVL4, POT1, RPS15, LCK, FBF1, DTNA, EIPR1, BTN3A1, DHX29, SLAMF7, GKN1, BANP,
IKZF2, PDE6H, ZNF483, REC8, POLR1E, CCNB1, THG1L, DNAJB6, CNTF, EIF5AL1, CCNA1, PSMC1, SULF1, PCDHA3, WDR49, EFCAB13, ARMH2, BRMS1L, OR10W1, PADI1, MYO1H, OR52P1, SPINK13, POLR1H, CFHR4,
ARHGAP18, ABCB11, BCHE, ARHGAP15, CEP44, LPGAT1, KRTAP11-1, NPIPA5, KLRC4, MYOF, TMEM236, NLRP5, TTC39C, ELP3, IL9R, MRPL15, KCNAB1, ZNF800, EYS, DNAJC21, JAM3, CCDC181, ATP8A2, EIF4A2, PREX2,
NT5C1B-RDH14, DRC7, C8B, PSMA3, SHOC2, GALNT3, BATF, NPL, RNASE7, PTPN13, BLTP3B, NOX4, DDX25, DET1, PGBD1, VNN2, SPINK7, NECAP1, ANGPTL5, OR2M2, PM20D2, GZMB, PIGR, OR5AS1, MBD4,
PCDH18, CLEC3B, TEKTL1, TRHR, GSDMB, RGS18, HTR3C, LRRC18, PCDHGB6, GPR15, ODAM, DHRS2, RHCE, OR2J3, SWSAP1, FZD1, ACOD1, PSTPIP1, HADHB, RBMS3, MEF2C, TENT5D, DCBLD1, OR11H7, PPARGC1A,
GLYAT, GALNT8, OR4D10, STAMBP, DAPL1, GPNMB, RETNLB, LYG2, TASOR2, UCN3, EHD3, CRISP2, GLMN, ZNF573, HSD3B1, TGM3, RPL18, TMEM95, CXCL8, TIGD1, DNAAF3, ZCCHC17, SUMO4, FTSJ3, OLR1,
ZP3, CHEK1, SLAMF6, PEF1, WRNIP1, GIPR, SEMA3C, URB1, RPS6KA6, BICC1, PLK1, TCEAL4, DEFB106A, SFI1, CUBN, TAS2R42, DCAF8L2, ZNF286A, TRPC5OS, PRPF38A, ZNF217, NDUFAF4, RTN1, BROX, TANK,
MCMDC2, CFHR2, CASP8, SLC18B1, GABPA, IFI35, SOD3, NUS1, RABGAP1, ANKRD44, ZNF660, TMEM248, OR6K2, PLEKHM3, ADGRF1, COPS7A, KERA, CD99, SAMD9L, POLG2, GANC, RNF13, GUF1, ZNF354A, TECRL,
MID2, CNTN2, TMEM8B, SRBD1, WDPCP, NDST3, M6PR, AKR1C3, NOX5, CALHM4, KCNJ16, RTL8C, GYPE, SLC26A4, MDFIC2, DCLRE1B, IVL, TRPC6, SPRR2E, FAM13B, GPRC6A, CELF5, CELA1, DBF4B, IFI44L,
FGFBP2, KRTAP2-3, SWI5, SSUH2, SSU72L3, WASHC4, COX7A2, LIMS3, AQP9, TRUB1, OR5J2, USP43, GCG, LGALS3, LDHB, FAM47B, VPS45, TRIM39-RPP21, NEMF, FAM216B, MMP13, PCDHGA4, ZNF287, OR4C3, ATMIN,
FMC1-LUC7L2, CCN5, SREK1, DRC2, VN1R1, EIF5B, UBXN8, PCM1, MARS2, MAGOHB, FHL5, FKBP1C, INPP1, TRIM51G, DAZL, OR4N5, SNX11, RAMP2, IPO5, GPD2, STS, IFNA1, ZSCAN9, ZC3H14, ZSWIM8,
SMIM20, SOWAHA, ZNF701, AMTN, FER, OR14J1, SLC46A3, NXPE1, H2AZ2, TBCE, AP2M1, OR9H1, NANOG, ASIC3, SAP30, ACSM3, GSTA5, MRPS30, IL13RA1, PLD3, POLH, FAM81B, HLA-DQB2, THRSP, PLA2G5,
IRF2-DT, HTR2B, PSMG4, ZNF365, OR2T2, NIPSNAP3A, ZRANB2, USP47, TMIGD3, HSFY1, MRPL19, OR4X1, PIK3C2G, MGST1, SPINK4, CLEC6A, SLC25A26, IFNA5, ARHGAP11A-SCG5, IL26, PTGFR, OVCH2, BPHL, CAPN1, TNKS,
EEF1A1, TBC1D3I, DTD1, KRTAP20-1, CATSPERT, CDK1, EXOC3, PCDHGC4, SORBS2, KDM3B, SLC4A1, ZNF324, KLF9, GPR33, UGT1A8, COLEC11, PHC1, OR5AK2, PLEKHO2, KRTAP5-2, CYP2U1, CNOT10, TCHH, MOCS2, FBXL5,
ZBED11, RPL14, PNLIP, SLC36A3, NPIPB12, CAV2, TTC14, KRT222, GLIPR1L2, HINT3, ARHGAP10, CABLES1, NCOR1, MYO1B, NLGN4Y, MYRFL, CYP4A22, TNFAIP6, RRS1, CRIPT, TIMM50, OR5L1, NRXN1, ITFG2, PPP1R16B,
DPYD, GLIPR1L1, PTH2R, NME9, LIPH, FKBP7, CWC27, STIM2, COMMD5, MSI2, SERINC2, AIG1, MYRIP, TPD52L1, SLU7, PTTG1, TMC1, CCDC81, EBLN2, WFDC13, MED12, GMCL2, RAVER2, KLF5, KRTAP13-3,
CEMIP2, DCUN1D4, SMCO3, MROH9, OR14K1, BTN3A3, PPWD1, CTAGE15, RNF114, OCM2, PCDHGA3, LCLAT1, LMOD3, SIGLEC7, PTPRU, GTPBP1, LCE5A, SLC5A4, PAGE2, IL18, H2BC9, ZNG1E, KIT, MAGEB16, MXI1,
GOLGA6L9, PRKD1, SLCO1B3, TAS2R8, CHMP2B, TRIQK, GFM2, PIMREG, IFI30, GP6, STK11IP, SLTM, SOCS4, XPOT, PCDHB13, KLF7, ASCL3, SAMD7, SFTPD, WDR3, XRN1, TLR4, OR5D13, PCDHGA6, OR2M3,
GPR150, MYH8, MYT1L, ICE1, KCNMB3, CENPS-CORT, APOD, CFAP97D1, INTS6L, ACSM6, UGT1A9, WASH8P, DEFB127, EPCAM, SOAT2, H1-4, KLHL6, WDR41, OR4A5, ARID1B, SLC10A6, TBATA, PDK3, C3AR1, SNPH,
KIF7, TEX50, CASP12, BIRC3, CYTIP, FCRL1, NPIPB3, NPIPB4, GARIN1B, SEPTIN14, CXCL13, FGF7, KRTAP22-2, BABAM2, CSN1S1, OMG, CD226, MITD1, MRPL30, KCTD11, ESR2, TRIM77, FANCE, MYBPC1, SYNGAP1,
ABCA6, IFNA8, OR51G2, NMNAT3, CTLA4, FLRT3, SH2D3C, UNC5CL, ADAM7, DPY19L4, H1-7, SPX, OR8K5, LYG1, PCDHB9, MGAM, SLC35G2, OR1S2, MSANTD4, SV2B, SAA2, USP26, TYW2, UTS2, NBEA,
PCDHGA11, ADGRG1, COQ7, RPS4Y2, ARHGAP9, COQ5, TRIM54, ZNF532, GPR160, GPR174, XAGE5, AKAP7, OR6C6, SIX6, TAAR5, CATSPERB, TAS2R43, CD1E, CAND1, MYOT, DEUP1, LDHD, CYSLTR2, ZNF479, GNAT3,
GABRG1, TXNDC9, FCER1A, EVA1C, OR51V1, NUP35, CD9, BRIP1, HAUS6, STK17B, LGSN, KLHL28, CT47C1, SAMSN1, ADIPOR2, GPR32, SMYD2, BLID, OR5M9, MRPL44, CYP21A2, ATF6, PPP1R2C, DAZ3, TARDBP,
TLCD4, DMTF1, DHX34, SLC71A2, GAGE12B, IKZF3, UQCRC2, OR7G2, ADAM22, TRIM51, TM4SF4, PCDHB7, CCR6, PRB4, RRP8, KCNC2, IGF1, LCE2A, HSD17B13, SATL1, OR2D2, LRCH2, PLPPR4, SPART, OR52E6,
PEX16, CHAF1B, TMPRSS15, ALDH7A1, POLR2F, CSTL1, SLC13A1, REPIN1, FAM110A, KIAA2012, LYPD6B, MBNL1, OR7D4, C1GALT1, LTBP4, ABCB5, SLC39A14, DMD, DNAH12, LRRC37A3, COX6A1, ITFG1, PPP1R21, TIMD4, GRHL2,
GATM, AFG2B, KRTAP25-1, RRH, OR13G1, SANBR, KRT39, SIRT5, BZW1, NLRP9, ARHGEF2, SGK3, CD69, TRAT1, RGS16, OAS2, MAGEA3, OR2M4, MPP3, OTX2, RGS3, DEFB105B, SERPINE1, SERPINA2, WDR17,
ACSM4, ARL4D, FOXR1, DLST, CDC20B, RXRG, OPN5, FBLN5, PEX13, GJE1, RAD9B, TAF11L14, ZNF546, LCE7A, SH3BGRL, HMGN5, KRT28, ASPG, OR52I2, OLFM3, RTN4, LRRC17, PTP4A1, NUBP2, SCN3A,
RARS2, ORC3, ITGA6, GRXCR1, FASLG, TUNAR, DDI2, EIF2S3B, RNASE6, RBL2, SGCG, EPC1, CRADD, SLC16A12, RIT2, OR1L4, FAM50B, OR10AG1, VIPR2, ZNF606-AS1, HNRNPK, DRD3, ZWILCH, OPN1MW3, CLEC9A,
RAB13, DNAJC10, FRRS1, ELK4, RHOA, HIPK4, OR8B8, PAX9, TAS2R3, GSTM1, IL17F, OR51E2, OR51C1, CHURC1, SOSTDC1, MTERF2, BLM, BAG3, PSMD11, GARIN1A, SWT1, USP45, PDE6A, PCDHB8, SH3YL1,
OR56B2, PCDHGA5, TMEM144, PTCHD4, GLB1L2, ZNF460, OR10A7, NEK1, CASC3, FBXO8, PDE6D, IAPP, KRTAP7-1, DCUN1D1, FMNL2, HEATR3, NVL, CCNB3, GPR22, FMOD, IL10, CLDN2, GALNT15, SLC22A10, LRRC28,
PTRH2, CHL1, RFPL4B, JCAD, RANBP17, MEPE, MFN1, FKBP3, TRIM64, FETUB, TP53, CCDC80, STYK1, GPR88, RGPD8, OR1B1, GREM1, ARHGAP42, TPGS1, SPANXN2, MSANTD3, HERC3, CHMP2A, CAGE1, SPTLC2,
GNL3L, PPIAL4E, STK26, TIPARP, CALHM5, OR5AC2, CCR5AS, CSDE1, VCX3B, TCEAL1, OR9Q1, IGBP1, TEX264, MORC1, SLC25A20, GREM2, DIDO1, TMPRSS12, SNRPN, NEB, HINT1, PCDHB3, ARLN, SPANXN1, PCDHA2,
AKAP6, NOVA1, LDAH, TADA1, OCSTAMP, HEMGN, SCCPDH, DLX4, KRTAP3-2, MAB21L2, ZSCAN32, HRNR, DUSP21, GPC6, CDCA7, SDF2, PLAU, EMB, MINDY4, LRRN4, WDR26, OR5L2, TNRC18, KRTAP23-1, PPP1R3C,
GSTM5, GPR119, RAD18, ANKRD7, PLPPR2, SNX2, PPP1R9A, B3GAT3, CFAP206, ZNG1B, CLEC4F, ZNF662, TMLHE, SLFN13, WDR64, ESD, STPG2, HIPK3, RBM7, KIR2DS4, MTLN, OR14C36, HSPA6, SCARB2, OR6F1,
PPP1R10, HMGB4, CYP11B1, OR4A15, CREB3L1, JAM2, CLUL1, MIER3, ANGPT2, BHMT2, ZNF24, MTRFR, RB1CC1, NRP2, GFPT1, SCPEP1, MED25, OR2L8, TSACC, NXF3, BSPRY, MOB4, LGALS16, TAF7, PGCKA1,
ZNF215, MAGEB5, B3GALT5, UBR7, GON7, F9, PRAMEF33, OR6C1, LCE1E, CXCR6, FUT5, STAT1, VMAC, RHOJ, LGALS13, CYP2C18, NUTM2G, GPRASP1, IFT56, CITED2, SRFBP1, OR2T12, ZNF718, MAST3, KRTAP12-3,
RBMY1F, VEGFD, CDH12, MBNL2, TEAD1, KIF1B, IFIT3, KCNH8, ZSCAN26, ZNG1F, GSTA2, SLC22A24, RNF182, CGRRF1, TCP11, RBM8A, PDE11A, SERPINB3, EIF4EBP2, AP5S1, BICRAL, VPS39, MAP4K4, HRH4, DPEP2,
RXFP1, IL1RAPL1, FZD6, IREB2, DNASE1L3, ZNF614, OR1E1, SLC35A3, SARNP, CHRNA1, NOBOX, HBQ1, PMFBP1, LURAP1L, ZNF571, GRAMD2B, IL2RG, MPZL3, SERPINB8, TMEM106C, ACTR10, CFHR1, PROC, GNG10, ZSCAN21,
ZSWIM4, KRTAP19-5, DHX40, LCE3D, OAZ1, SCGB1D2, NBPF26, MAP3K4-AS1, NOTCH2NLC, MRFAP1L2, CEP85L, ITLN2, TEX26, CLCA1, KLHL40, JPH2, SH3RF2, H2BC1, H2AC1, S1PR1, TCEAL8, ANO6, KBTBD12, ZC3H8, SMARCA2,
VSIG1, CLDN5, ADAM20, VCL, PDCD2L, DCN, IL36A, SPINT4, GCSAML, PRP4K, CCR1, NUDC, BBOX1, TPO, RGS4, MID1IP1, ZNF883, OR4D2, PSD4, GPR61, OR2T11, FGG, PZP, OR6K6, PPID,
GABRR3, SLC6A5, ANAPC15, CLEC2A, EIF4E2, ZBED2, RPTOR, GPR183, RNF148, CASR, MCM10, ATAT1, ADAM28, NCR1, OR2M5, TES, TEX46, OR4E2, RGS20, MFSD6, NDRG3, GPR146, DAG1, SEC24B, CFHR3,
CRYBA1, PSORS1C1, PDE4D, ACTR2, ZNF582, PIBF1, ZNF549, MRC1, KRTAP1-4, TCF12, UBE2NL, RNF220, AQP8, PARP9, HBB, MECOM, NFIB, TYR, C4B, FDX1, C4A, SINHCAF, TECTB, PBDC1, WDR20,
CLDN14, ARMC8, WNT16, ANKEF1, OR5D3, SLC16A4, GOLGA6D, GOLGA6C, GOLGA6B, ZNF747, LANCL2, DCD, TMSB4Y, SMIM42, CIMIP1, HSCB, HTN3, H2BC11, BCL2L2, TMIGD1, ITGB1BP2, TBC1D14, ZNF35, FAM184A, PTPRB,
PDCL2, OR9I1, FGGY, ABCC2, OR10H4, ARHGAP5, DNASE2B, ANXA9, TMEM191B, DES, GBP5, IQCK, GPR18, RAB3C, EID1, CHRNA9, PNPLA1, ZNF331, MAP3K14, PPP3CC, GOLGA8H, GOLGA8J, TSC1, ABHD5, PRAMEF9,
KIF20B, MLANA, OR2M7, ATF3, NDUFS2, RNF144B, ANKS3, DNAAF8, SLC35G4, CYP2C19, CASP10, ZNF474, HMGCR, STRADB, MREG, APOL3, CLDN12, NPY1R, HBZ, EDRF1, SGCD, SLC25A52, JMY, DMGDH, RNASEH2B,
INTS7, DTL, FRMPD2, FSBP, AMY1B, STX3, TUBAL3, WWTR1, PHOSPHO2, KLHL23, CFAP210, TMEM150B, IGFL3, TFAP2D, SLF1, ZNF554, IFNA13, MBD3L5, CCDC28A, FOXG1, CAPN11, CHIA, TIGIT, ANGPTL1, OR4S2,
EVX2, TMEM252, SOCS5, FBXO4, UBLCP1, MAGEC1, POP5, LARGE1, IL23R, SP140, NOXRED1, FCGR3B, CLDN4, ELP6, CAPZA1, UNC13C, RBM27, HPS3, HTR2A, OR5M1, FAM240B, SUCNR1, SLC9A9, INPP4A, NDUFS7,
NOL6, OR10V1, OR13C4, LEMD1, HEPHL1, NCKAP5, AMY2A, SPANXA2, COX7C, HEXB, ABCC11, ZC3HAV1, GCNT7, SOS1, NAV2, UNC80, LOXL2, TCP11X1, PIP5KL1, CALM1, AFF1, CBY1, ZNF266, DEFB130A, DEFB130B,
CHRM5, PRELP, OR1C1, COMMD2, ADRA1B, MYF6, HPS5, KRTAP4-5, RPAP1, MORF4L2, CCDC61, RUFY1, MYH15, PGAP1, RARB, USH2A, HNRNPCL4, ESYT1, ZC3H10, UNC93A, PPP4R3C, CAPN14, RPS27L, SULT1C4, VWA3B,
GRB14, OR8U3, HLA-DRB1, SNTN, OTOR, BRF2, FBXO46, TMOD1, ANXA3, CCDC38, TARBP2, MAP3K19, UGT1A10, SPDL1, ZNF536, MTREX, RPL10L, ZCCHC3, SULT1C3, DUXB, COG3, RBAK-RBAKDN, LBR, OR4B1, SLC7A7,
ADGRL4, MCF2, REDIC1, FLG, PRPSAP2, IL2RA, PPP2R2B, GPR19, RNF180, TSPYL1, MTF2, OR5H15, CTNNA2, TENM3, ZNF391, H2BC15, MELK, IL11RA, OR5H1, PLD4, CYTL1, KCTD20, GSTA3, EGFL6, SLC40A1,
SERPINB13, RASL11A, CR1, MCM5, PKHD1, SKAP2, SMIM9, TSBP1, RNF138, ST8SIA5, IL6ST-DT, CCR7, NAALAD2, ACTN2, DOHH, DPH5, ATP6V0D2, GOLGA2, MIA, KRTAP13-4, MYO3B, LASP1, RPL23, ELMO2, UQCRH,
OR2C3, AGTR2, MYH13, ZFX, THAP6, GK3, KRTAP20-2, ZNF225, GCNT3, CNOT2, PAPPA2, MRAP, CST9, BECN2, RAP1B, ANKRD35, TAB2, MARCHF9, OR5B2, GNL3, DEFB129, VWA3A, GOSR1, PHF24, IL38,
TMEM207, EXO1, OR4E1, SORBS3, IBSP, FMO4, TLR7, CRY2, TRIM68, CLK4, ASB17, DOK1, KRT15, OR1N1, NHSL3, KRTAP10-11, TOR1AIP1, VSIG2, KRTAP5-11, LAX1, SPDYE5, SPDYE21, FNDC3B, CMTR1, SLC20A2,
SPATA31F1, FOXB1, CEP290, CYP2C9, SEMA6D, ARHGAP11B, TRIM39, OR52E1, COX11, OR56B1, UBE2U, SLIT2, SYT1, MZB1, TEX15, TMEM192, NXPE4, ERI1, RRAGB, CD86, EIF3C, TMEM106A, ANKRD46, UGT2B11, LRRFIP2,
GMPS, USO1, PLA1A, TACR2, MINK1, OR2A12, YAE1, PNRC2, TBC1D3K, OR6N1, FGF14, CT45A10, TMPRSS7, PCDHB14, FAM171B, MEST, ZSWIM5, LSM8, CT45A8, DNAJB13, UQCR10, ZMAT5, RHEBL1, SPEF2, TFEC,
ZBBX, GATA4, LNCOG, SPDYE14, NBPF19, TRIM55, CHMP7, VSIG4, KASH5, OR1L8, SUCO, TIPE2, TNFAIP8L2-SCNM1, RBMY1D, IRAG2, PRKAR2B, MBIP, ZRANB1, PTPRC, NDFIP1, GUCA1ANB-GUCA1A, SPNS1, TMEM156, MAGEA2B, ARMC5,
OR4C45, SCYGR3, CRB1, TMEM141, ZNF699, RIPOR2, PAGE5, ZNF613, TRIM42, HTR4, OR13H1, MS4A6E, ITIH4, CHPT1, NDUFA11, KRTAP5-7, HMGN3, NCOA7, ROCK2, DAZ2, DAZ4, TMC7, ATP6AP2, TRPC7, PCED1B,
PMP22, MPG, AP3B1, OR5H14, PRKG2, ING3, BEX4, NCK2, SERPINI2, TEKT2, DLX6, FERRY3, AGPS, STXBP3, RMDN2, LY6G6F, OR5H2, RNASE1, IGFBP1, ALDH1L2, VWC2L, SLC15A5, CLIC2, DACT1, RAB14,
RFESD, CSRP1, PCDHA6, ARL9, UBE4A, GIMAP1, GIMAP1-GIMAP5, KRTAP1-1, GIMAP4, ZYG11B, OMD, TOPORS, PRAMEF15, GABRA6, PTPRM, OR2A7, WDR48, KIR3DL1, OR13C5, TMPRSS4, PROSER2, SPANXB1, CAPN3, GPR3, CAMKK1,
PALS2, AKR1B10, ZNF534, CD163L1, FHAD1, H2AC4, A2M, RAB23, MATR3, OR2A2, UNG, SEC24D, ASB12, PPP3CA, RPL21, CEP41, IFNA4, IFNA17, LIN28B, STARD3NL, TSGA13, SNCG, OR2H2, CCAR1, ZNF260,
SLC71A1, VEPH1, EID3, TAGAP, PAICS, LRTM3, OR4F3, REG4, BLOC1S6, OR2B3, FCMR, SPAG11B, TNFRSF9, GYPB, RNF168, RNF215, FAM237A, MRAP2, HECA, PACRGL, IGFL4, CARD18, SYNM, KLF6, ADM,
TBL1X, MRPL41, IGIP, SPATA16, POM121L12, ADGRF5, NPSR1, FLYWCH1, SHFL, COMMD3, COL19A1, PDE3A, GABRP, CC2D2B, CHD9, XCR1, CA1, GLYCTK, RND3, TPRG1, SPINK5, SHCBP1, PCSK2, TTC5, NUCB1,
CDH26, TLCD3A, RORA, MYOZ2, MIDEAS, ANXA2, ARPP19, LZTS1, ZNF831, PPP2R5A, EHHADH, KIF2B, GOLM2, TTC36, IFTAP, PDILT, CALU, FMO3, CPSF7, SDHAF2, TRIM31, KIF4B, PABIR1, PIAS1, LYZL2,
PRAMEF26, CLU, MTFR1, ATP6V1G3, PBLD, PTTG2, TMEM38B, DDX60L, PACRG, RANBP2, AICDA, RAB7B, IL6, MYC, ABCF1, RPA3, BORCS7, EPHX2, CADPS, GDI2, IPO11, F5, MAB21L3, SMC5, SLC2A12,
MAGEA4, ERMARD, DYNLT2, RHD, MYO1A, YIPF7, CEACAM6, TRIM75, KRT38, PSME3, ANGPTL7, TRDN, SLC38A9, OOSP1, G6PC2, PPA1, GRIA2, GLT6D1, ZBED6, ZC3H11A, OR5AP2, UBXN4, SLC7A13, OR2J1, NUMB,
MOGAT2, KLB, KAT6B, PLAAT1, KIF14, OCIAD1, MAGED1, SLC39A12, OR4C5, CERKL, KLRC1, SRSF5, OR10S1, CLEC4E, CCT2, ANKRD2, SPATA45, IMMP1L, CEP55, SLC52A1, DEPDC5, TFPI2, CAMLG, PHLDB1, MS4A6A,
GPR151, KRTAP21-1, CYP2J2, TBC1D3E, OR5T2, RBM28, C4BPB, HSPBAP1, SLN, MAP3K4, GPX2, IQCF2, DMBT1, RCSD1, SMG8, SPATA6L, TAS2R46, GUCY2D, PRDX4, EHBP1, L3MBTL1, PRMT1, IGSF6, CHODL, CXXC1,
LRRC9, CD70, CACNG4, GTF2E2, SLFN14, TCF7L2, NPIPB8, KRCC1, NSA2, CXCL17, ZNF121, MTMR2, PALMD, CLNK, GKAP1, B4GALNT3, EPB41L4A, DOK6, OSTN, HOMEZ, CLDN18, PDE1A, RPRD1A, CPM, NUP54,
GDAP1, WDR45, TXNRD1, ATP1B4, SPHK2, PRPF3, RFPL1, RTL9, MLC1, SCYGR4, SPPL2B, LSM7, OR1M1, KRTAP19-3, RPP30, SIRPB1, OR2F2, HTATIP2, H2BK1, COL17A1, ZNF397, UTP14C, HOPX, ZBTB5, ZNF90,
ZNF227, STAB2, OR10J1, TANC1, SPRY1, NCLN, TIFAB, CLIC5, FMO1, TSPAN6, AZGP1, ADAMTS13, TFF3, SNRNP25, VAMP1, OXA1L, TEX101, ICAM1, PCDHGC3, SNRNP200, CCDC171, HSFY2, ESM1, CPLX4, DEFB104B,
TSR2, CPNE1, ATAD2, ACOT9, OR5K4, FEZ2, TGFB1I1, KRT13, MRPL54, SPACA3, LINC02610, NDC1, ALDH3B2, MSH6, TJAP1, BRPF3, SLC16A7, IER5, TBP, HCLS1, DLAT, ZC3H13, UHMK1, IP6K2, CFAP69,
MYH1, GLCCI1, CENPK, CD109, CRISPLD1, SAA2-SAA4, PFDN6, OR9A4, LRRC72, HSPA2, GUCY2F, GLI4, KRTAP4-12, EDA, OR5M8, CCNQ, GUCY1A1, GARIN6, PPP1R1C, OOSP4B, ABHD10, NCAPD2, LORICRIN, IRF1, MSL3B

Gene list: SOX21
SRY (sex determining region Y)-box 21. SRY-related HMG-box (SOX) genes encode a family of DNA-binding proteins containing a 79-amino acid HMG (high mobility group) domain that shares at least 50% sequence identity with the DNA-binding HMG box of the SRY protein (MIM 480000). SOX proteins are divided into 6 subgroups based on sequence similarity within and outside of the HMG domain. For additional background information on SOX genes, see SOX1 (MIM 602148).[supplied by OMIM, Apr 2004] (NCBI Entrez Gene Database, 11166)
Link: https://ncbi.nlm.nih.gov/gene/11166
